Squared off shoulders
Homo sapiens, Human Phenotype Ontology gene annotations

An appearance of the shoulders whereby the neck-trapezius angle (angle between the neck and the shoulder) and the angle formed by the shoulder and the arms hanging at the side of the body are both close to 90 degrees. This gives the should the appearance of the corner of a square.

Identifier: HP:6000464
Parent terms: is a Abnormal shoulder morphology

Genes with this phenotype in their diseases (2):
- CUL7 (cullin 7): 3M syndrome 1 (OMIM:273750, 2/2)
- DST (dystonin): congenital myopathy 29 (OMIM:621510, 1/1)
